AATK (lemur tail kinase 1)
Homo sapiens, KEA3, HIPPIE library

Content: binding partners from HIPPIE

Interacting proteins (54):
- ACTC1 (actin alpha cardiac muscle 1)
- ATAD3A (ATPase family AAA domain containing 3A)
- BDKRB2 (bradykinin receptor B2)
- CDC14A (cell division cycle 14A)
- CDC25B (cell division cycle 25B)
- CDK5 (cyclin dependent kinase 5)
- CDK5R1 (cyclin dependent kinase 5 regulatory subunit 1)
- CMC1 (C-X9-C motif containing 1)
- CMC2 (C-X9-C motif containing 2)
- DNAJA1 (DnaJ heat shock protein family (Hsp40) member A1)
- DPM1 (dolichyl-phosphate mannosyltransferase subunit 1, catalytic)
- DUS1L (dihydrouridine synthase 1 like)
- DUSP29 (dual specificity phosphatase 29)
- DUSP5 (dual specificity phosphatase 5)
- DUSP6 (dual specificity phosphatase 6)
- DUSP9 (dual specificity phosphatase 9)
- EYA2 (EYA transcriptional coactivator and phosphatase 2)
- EYA4 (EYA transcriptional coactivator and phosphatase 4)
- HSPB1 (heat shock protein family B (small) member 1)
- ILKAP (ILK associated serine/threonine phosphatase)
- MTMR10 (myotubularin related protein 10)
- MTMR6 (myotubularin related protein 6)
- MTMR8 (myotubularin related protein 8)
- MTMR9 (myotubularin related protein 9)
- P4HA1 (prolyl 4-hydroxylase subunit alpha 1)
- PPM1A (protein phosphatase, Mg2+/Mn2+ dependent 1A)
- PPM1B (protein phosphatase, Mg2+/Mn2+ dependent 1B)
- PPM1F (protein phosphatase, Mg2+/Mn2+ dependent 1F)
- PPM1K (protein phosphatase, Mg2+/Mn2+ dependent 1K)
- PPM1M (protein phosphatase, Mg2+/Mn2+ dependent 1M)
- PPP1CA (protein phosphatase 1 catalytic subunit alpha)
- PPP1CB (protein phosphatase 1 catalytic subunit beta)
- PPP1CC (protein phosphatase 1 catalytic subunit gamma)
- PPP3CA (protein phosphatase 3 catalytic subunit alpha)
- PPP3CB (protein phosphatase 3 catalytic subunit beta)
- PTEN (phosphatase and tensin homolog)
- PTPDC1 (protein tyrosine phosphatase domain containing 1)
- PTPN11 (protein tyrosine phosphatase non-receptor type 11)
- PTPN12 (protein tyrosine phosphatase non-receptor type 12)
- PTPN18 (protein tyrosine phosphatase non-receptor type 18)
- PTPN20 (protein tyrosine phosphatase non-receptor type 20)
- PTPN6 (protein tyrosine phosphatase non-receptor type 6)
- PTPN7 (protein tyrosine phosphatase non-receptor type 7)
- PTPRR (protein tyrosine phosphatase receptor type R)
- RCN1 (reticulocalbin 1)
- SBF1 (SET binding factor 1)
- SLC25A1 (solute carrier family 25 member 1)
- SLC25A11 (solute carrier family 25 member 11)
- SLC25A22 (solute carrier family 25 member 22)
- SSR4 (signal sequence receptor subunit 4)
- STK39 (serine/threonine kinase 39)
- STYX (serine/threonine/tyrosine interacting protein)
- TAB1 (TGF-beta activated kinase 1 (MAP3K7) binding protein 1)
- TPTE2 (transmembrane phosphoinositide 3-phosphatase and tensin homolog 2)
